Gene list: il12b
Species: Homo sapiens
Database: Harmonizome dataset GeneRIF Biological Term Annotations
Description: interleukin 12B. This gene encodes a subunit of interleukin 12, a cytokine that acts on T and natural killer cells, and has a broad array of biological activities. Interleukin 12 is a disulfide-linked heterodimer composed of the 40 kD cytokine receptor like subunit encoded by this gene, and a 35 kD subunit encoded by IL12A. This cytokine is expressed by activated macrophages that serve as an essential inducer of Th1 cells development. This cytokine has been found to be important for sustaining a sufficient number of memory/effector Th1 cells to mediate long-term protection to an intracellular pathogen. Overexpression of this gene was observed in the central nervous system of patients with multiple sclerosis (MS), suggesting a role of this cytokine in the pathogenesis of the disease. The promoter polymorphism of this gene has been reported to be associated with the severity of atopic and non-atopic asthma in children. [provided by RefSeq, Jul 2008] (NCBI Entrez Gene Database, 3593)
Set type: biological term
Association: gene-biological term associations from literature-supported statements describing functions of genes
Measurement: association by literature curation

Genes (24):
ATG16L1, CBLB, CCL2, CXCL8, HLA-B, HLA-E, IFNG, IFNL3, IL10, IL12A, IL12B, IL12RB1, IL18, IL1B, IL2, IL23A, IL23R, IL6, IRF3, IRF5, LCE3D, PRDM1, TMEM39A, TNF
